Factor: NIPBL (NIPBL cohesin loading factor)
Species: Homo sapiens
Database: ChIP-Atlas target genes
Method: ChIP-seq peaks within 1 kb of the transcription start site, averaged over public experiments; at most 1,000 genes are listed

Genes ranked by mean peak score (1000):
SPATC1L, PDXDC1, CDIPT, PRKCI, UROS, BCCIP, DOHH, ATG101, TARDBP, CDON, LRPPRC, CDC25C, UQCRC2, FAM53C, FLCN, BZW2, ANKMY2, EED, FUS, UFSP2, ANKRD13A, PPP1R13L, POLR1G, PPP5D1P, CALM3,
CENPN, FBXO33, PIK3R3, MYL12A, ALDH4A1, TADA3, ARPC4-TTLL3, ARPC4, HDAC2, STK35, PFDN4, COMMD6, TAF15, UTP18, MBTD1, EEF1D, PMVK, PTDSS1, MTERF3, TMEM260, NR6A1, TCP11L2, SMC3, TIGD5, CD164,
FOS, EIF3B, RHBDD3, EWSR1, SIRT4, PSIP1, FRAT1, RNASEK, MRPS11, MRPL46, NDUFB1, CPSF2, BCL6, UFD1, CDC45, GNB2, FAM227A, CBY1, SELENOW, RPL19, IQCH, AAGAB, PRMT1, PHRF1, NOCT,
SP2, LSR, OXR1, ZNF300, SS18, WASF2, MGRN1, POR, ZDHHC5, MTRNR2L2, CDCA7L, DNAAF3, CSNK2A1, ATP8A1, SRI, UQCRH, LRRC41, SREK1IP1, CWC27, UCHL3, ZNF219, MTRNR2L8, UBE2B, CDKL3, POLG,
CENPE, ULK4, NOL8, CENPP, RAB28, HYAL2, COPS5, DISP3, SLC35E2A, SPATA17, GPATCH2, PAXIP1, ATF7-NPFF, ATF7, GET3, ZFAND3, PARK7, ATG16L2, PTCD3, POLR1A, RPN2, MROH8, PRKDC, MCM4, MYO9B,
HAUS8, MOCS3, DPM1, DNM2, IFT52, C21orf91, BRAT1, CHMP3, YY1AP1, DAP3, BZW1, HEXIM1, RAB5B, SYVN1, WRAP53, TP53, CFAP221, PKIA, DPP9, LSG1, RGPD2, RGPD1, FAM156A, DNAJC14, ASAH1,
CFAP77, TSPAN4, POLR2L, EVI5L, OGA, MYL12B, SOD2, SASH1, PRDM10, FAM110A, LYRM1, CCT5, ATPSCKMT, SLC35E2B, DUT, DCUN1D3, HAP1, SLC25A25, NAIF1, RAD51AP2, DGAT2, DNMT1, KCNAB2, MAT2A, SNAP29,
PI4KA, MIA2, FRAT2, SLX1B, SLX1A, BOLA2B, BOLA2, TPBG, UCHL1, CNOT6, AKIRIN1, SP1, TOM1L2, DRC3, INAVA, ATP6V0C, H4C3, RBM42, H4C15, H4C14, WASF1, CDC40, ZBTB4, POLR2A, ZNF335,
BOLA2-SMG1P6, SS18L1, PSMA7, CDK16, RITA1, DDX54, TBC1D17, AKT1S1, ZDHHC2, MAOA, GRIPAP1, MTCH1, VPS33A, ASH1L, RBM48, PEX1, STK17A, CUL2, NLK, FANCD2, TRAPPC3, KHSRP, RMND5A, PKNOX1, OSBP,
H4C12, PNN, CIC, RNF103-CHMP3, TRIP4, PTCD2, MRPS27, STMN2, DOT1L, HHIPL1, CCDC85C, ANKHD1-EIF4EBP3, ANKHD1, HEXA, RALY, NUF2, LYNX1-SLURP2, LYNX1, FRMD6, MAP7D1, RBBP6, MTMR14, POLR1B, YJU2, UIMC1,
USP15, GIPC1, PRPF40A, ARL6IP6, ROBO1, LIN54, MBLAC1, UQCRQ, GDF9, ABHD2, CWC25, H4C11, PTP4A2, FKBP3, PPM1L, TEPSIN, NDUFAF8, SUPT7L, SLC4A1AP, RFX1, NDUFB3, HYCC2, ZNF687, ING4, NME1-NME2,
NME1, TBL1X, ATAD2, BSCL2, PPIB, FLAD1, TRMO, NDUFS3, KBTBD4, BCL9, GNG3, PRR19, PAFAH1B3, FBH1, ANKRD16, GPR108, NOLC1, PRDX2, MIA3, SEPTIN9, NGDN, TST, WASHC2A, AFF1, WASHC2C,
GNAS, NPAS4, DDX49, COPE, ATP5F1B, LANCL2, PEX39, MTFR2, RAD51AP1, FERRY3, MTBP, MRPL13, LRCH4, FBXO24, SSBP1, BCAS3, TACC1, STT3A, RPL22, ZSWIM3, TMEM208, FBXL9P, ACOT8, EIF2AK3, RTTN,
MPST, ABHD16A, GPR173, GALNT10, RAVER1, H4C8, FGF11, VPS50, HEPACAM2, SIGMAR1, UBA1, MED23, IPO4, GBA1, LARP4, GSTO2, NDST2, TTLL7, PPWD1, CENPK, CSTB, SF3B5, H4C4, SELENOH, PRRT1,
PPT2, LTN1, UBE3B, ATP6V0D1, RAD54L, MAT1A, ABCB8, FAAP24, CEP89, AK2, CER1, PEX3, ADAT2, MADD, SPNS1, POLR3F, DZANK1, NUTM1, NOP10, NUP214, VDR, OS9, SF3B6, FAM228B, ISY1-RAB43,
ISY1, SYS1, INTS12, GSTCD, CCDC77, TOMM40, DIAPH1, WASHC5, NSMCE2, ALKBH7, DCAF7, SYPL1, RBBP5, RNFT1, TFIP11, SMG8, SLBP, SNX16, SNRPB2, XAB2, MMUT, CENPQ, ZNF408, ARHGAP1, GATAD2A,
SLC25A53, CDO1, GTF3C5, HNRNPL, MLST8, RIMOC1, TSR3, GNPTG, ZNF830, CCT6B, G3BP1, NOC4L, DDX51, CFAP74, COMMD4, PRCP, DDIAS, DBP, GIMAP5, AMDHD2, RTF2, DNAJC28, NEURL2, MRPS24, CTSA,
LUC7L2, FMC1-LUC7L2, FMC1, TMEM242, TMEM60, PHTF2, ANAPC5, LTBP4, NUP107, METTL1, EEF1AKMT3, STIP1, PCNA, SPSB3, PIP4K2B, MARCHF8, H4C2, GATB, ITGB3BP, EFCAB7, SMARCAL1, SUPV3L1, HDGFL2, GTF2H3, EIF2B1,
PRKACA, MTOR, EIF3F, SRPK2, TMEM160, PHLDB2, LAMP1, KDM4B, SKIC2, PYGO2, NELFE, LOC101928120, H2BC4, OBI1, HNRNPC, H4C9, STAT1, SELENOP, OXNAD1, DPH3, CEP63, ANAPC13, MLEC, SSBP2, TSLIG2,
WASL, VPS4B, SYN1, COPS7B, CCDC59, AKT2, IDH3B, KAT5, PER2, SNRPE, SLC35B1, MAF1, ZDHHC6, VTI1A, TSFM, DOLPP1, MCM5, AP1G1, VIRMA, MCM6, GTF3C3, ZSCAN22, ATR, CFAP20, SOX6,
TOM1, SUCO, STX16, CHD8, ANKRD12, CCAR2, ABLIM1, EIF1AD, BANF1, UNG, SF3A3, ABT1, ZFYVE21, XRCC3, TRIAP1, MCM7, COPZ1, AP4M1, LZTFL1, FAM222A, MPV17L2, ALKBH3, PWWP2A, SFSWAP, CCNG2,
MCM3, HAGH, FAHD1, IFT27, RPS7, NRL, DCAF11, PRR3, GNL1, ZNF165, VPS11, CENPA, MRPS23, RECQL, GOLT1B, DDX41, CNOT10, ZFPL1, CDCA5, GBF1, SKA2, PRR11, TCERG1, CECR2, RBM19,
UBE2C, TBL3, MRPL21, IGHMBP2, COX16, NDUFS7, NDUFA2, IK, KCTD9, CDCA2, GTPBP10, NAGPA, H2AZ2, BMS1, FANCI, TPRKB, CDC25A, PIH1D2, NKAPD1, CGGBP1, CEP131, RAB11B, PUM3, CDC23, SCFD2,
DUS2, DDX28, ACOX3, PABPN1, DHX40, TFPT, PRPF31, STAT3, MAGOHB, IPO11, SAP30BP, RECQL5, SEC13, KDM5A, TRAF2, USP30, FCF1, AREL1, TRAK1, COMMD9, BPGM, GALK2, COPS2, PISD, NOL6,
TLE4, NSA2, GFM2, ITFG2, CLPTM1, TACO1, TBC1D10B, MYL11, PUS10, PEX13, LMAN2, CFAP298-TCP10L, CFAP298, HMGB1, STX18, BLOC1S1, PTOV1, TSLIG3B, REEP6, PCSK4, CCDC61, GPATCH3, PSMF1, EPHB2, DUS4L-BCAP29,
DUS4L, COG5, KANSL1, TEFM, MVK, TJP2, TOP2A, MORN2, DHX57, ZFAND2A, VMA12, RPTOR, POLDIP2, PIF1, ERCC5, WDR53, FBXO45, PSME3, ZFYVE26, SNRPD3, GUCD1, VWA3A, RBM28, RPS26, KCTD5,
TBC1D19, MTIF2, DERL3, NCAPH2, LMF2, CCNI, TATDN3, NSL1, KRR1, FBXW9, MCOLN1, ZNF654, TMEM101, ZNF17, FRYL, UQCC4, SSNA1, ANAPC2, EIF4A1, RAB4B, PSMD9, HPD, AP5Z1, TPRG1L, ARMC1,
USPL1, TMEM219, WDR36, TRMT44, SLC39A3, DCTN4, CYCS, TIMM17B, PQBP1, ETV4, TRUB2, COQ4, HACL1, EIF2S1, BTD, ATP6V1D, REXO4, RFWD3, TRMT1, TMEM230, RRP15, SMN2, SMN1, TBC1D22A, CREBRF,
TESK2, EMC4, MRPS31, HDAC1, H4C5, GTF2H4, MRPL27, EME1, CYB5B, PEF1, RFC2, MFSD1, SLC25A42, KATNB1, KMT2D, CLTC, UTP25, POLR2J3, CWF19L1, LSM5, ZNF564, HBP1, CDC6, UBE2A, SNIP1,
PFKM, DCUN1D4, NDUFAF5, ESF1, VCP, RNMT, MIMS1, MTF2, SNRPC, GALM, SPAG7, INTS4, DDX19A, SLC33A1, PHB2, KCTD2, ATP5PD, PRICKLE1, PAK1IP1, EIF2D, CCDC92, C6orf52, MTRNR2L9, KLHL20, CDKAL1,
WDR74, TUT1, GOLGB1, TRMT61B, MCM10, MRPL48, CDC14B, ZMPSTE24, TSACC, CCT3, GCDH, NSUN6, FBXO8, CEP44, PCOTH, MIPEP, LOC101927572, ALKBH6, CAMTA1, EDC3, U2SURP, ENSA, GTF2H2C_2, NEMP1, MRPL44,
NFATC2IP, BRCA1, E2F3, VTA1, NMBR, ZNF77, MRPL10, MICOS10-NBL1, MICOS10, LRRC46, BORCS7, ADPGK, TCP11X2, TCP11X1, CANX, MAP3K7, NUFIP1, GPALPP1, IFT56, SAR1B, TMEM205, CDT1, CCDC159, MRPL53, LIN52,
EXO1, PLEKHM3, GOT1, NECTIN3, METTL2A, COPS4, ZNF143, MTMR12, PRRC2B, POMZP3, TCF12, STX5, TNRC6B, SPC25, SEPTIN6, PROSER3, HSPB6, KIF15, KIAA1143, HGS, ARL16, ZBTB3, CEP162, PPFIA3, C19orf73,
ZSWIM4, MRTFA, ZGRF1, LARP7, HINFP, LENG1, DBF4B, ATP6V1H, TRAPPC6A, BLOC1S3, TRAIP, CHMP1B, MNAT1, FAM149B1, ECD, DNAJB12, DROSHA, C5orf22, STK11IP, RPL9, LIAS, SYNPO2, TCHP, VEZF1, MITD1,
ATG9A, ANKZF1, NMNAT1, LZIC, SCNM1, LYSMD1, ZNF2, ZC3HC1, EBNA1BP2, CFAP57, ALG10, BIRC5, FDXR, QTRT1, H2AC6, MED6, LOC645177, LINC02909, METTL13, MRPS18C, HELQ, STOML2, TRMT6, OGDH, MCM8,
EXOSC5, BCKDHA, DNAJC30, BUD23, ATG16L1, ST18, PLXNA3, ZNF384, CNPY3, TAF11, ALDH6A1, GTF2H2C, CARS1, TICRR, MAGEL2, ZBTB45, FASTKD4, NXT2, NRXN1, VPS25, PGBD4, EMC7, NUDT2, KIF24, KAZN,
TDRKH, GRK6, CENPW, CDK7, C8orf33, TRMT61A, KAT6B, UMAD1, SLC35E1, SLC2A8, DOK4, YJU2B, URM1, PHF5A, ACO2, POLR3B, NTMT2, RPA2, EPG5, RAD9A, BABAM1, MSMO1, NUP54, ATP5MC1, ALG10B,
TRMT10C, TBC1D15, GOLPH3L, COQ8A, PCYOX1L, AP3M2, UTP3, DHX8, SETD3, CCNK, APTX, RFXANK, BORCS8, WDR83OS, WDR83, PAIP2B, PDE12, ZNF721, PIGG, AP3S2, SMG7, CCDC146, ZNF724, DPH2, QTRT2,
CCDC191, USP3, KIF2C, OSBPL2, HOOK1, HNRNPUL1, POGZ, TTI1, RPRD1B, DDX18, TCTN3, RPL35, ARPC5L, BRIP1, AGFG2, KMT5C, TBC1D23, ELP3, WHR1, DXO, FCHSD2, TMEM94, TMEM222, CEP152, EIF3H,
IFT38, ACTR6, PES1, TTC16, PTRH1, RBSN, POC5, SLC25A28, TPD52L2, CKAP2L, TMEM167B, ACTL6A, SSR3, SMC1A, RIBC1, CYTH2, CCDC137, RPL27, CFAP410, AP3D1, XRCC4, TMEM167A, NUDT5, DCP1A, CDC123
